GO term: regulation of axon regeneration
Species: Mus musculus
Database: Gene Ontology annotations
Description: Any process that modulates the frequency, rate or extent of axon regeneration.
Identifier: GO:0048679
Parent terms: is a regulation of response to external stimulus; is a regulation of neuron projection regeneration; is a regulation of response to wounding
Regulates: regulates axon regeneration
Child terms with annotated genes: positive regulation of axon regeneration (16); negative regulation of axon regeneration (18); regulation of collateral sprouting of intact axon in response to injury (1); regulation of optical nerve axon regeneration (1)
Aspect: biological process
Evidence codes: IEA electronic annotation; IGI genetic interaction; IMP mutant phenotype; ISO sequence orthology

Genes annotated directly (10):
- Map2k2 (mitogen-activated protein kinase kinase 2): acts upstream of or within, IGI with Map2k1 PMID:24733831; IGI with Braf PMID:24733831 | involved in, IEA
- Lrig2 (leucine-rich repeats and immunoglobulin-like domains 2): acts upstream of or within, IGI with Adam17 PMID:26651291; IGI with Neo1 PMID:26651291
- Map2k1 (mitogen-activated protein kinase kinase 1): acts upstream of or within, IGI with Map2k2 PMID:24733831; IGI with Braf PMID:24733831 | involved in, IEA
- Braf (B-Raf proto-oncogene, serine/threonine kinase): acts upstream of or within, IGI with Map2k1 PMID:24733831; IGI with Map2k2 PMID:24733831
- Klf4 (Kruppel-like transcription factor 4 (gut)): acts upstream of or within, IGI with Stat3 PMID:24129709; IMP PMID:24129709
- Adam17 (a disintegrin and metallopeptidase domain 17): acts upstream of or within, IGI with Lrig2 PMID:26651291
- Pten (phosphatase and tensin homolog): acts upstream of or within, IGI with Braf PMID:24733831
- Ptprf (protein tyrosine phosphatase receptor type F): acts upstream of or within, IMP PMID:21976490
- Neo1 (neogenin): acts upstream of or within, IGI with Lrig2 PMID:26651291
- Stk24 (serine/threonine kinase 24): involved in, IEA; ISO

Further genes annotated to more specific terms (29):
Bdnf, Cers2, Cntf, D130043K22Rik, Epha4, Fignl2, Fkbp1b, Flna, Grn, Igf1r, Inpp5f, Kremen1, Lrp1, Ndel1, Nrg1, Ntrk3, Omg, Ptn, Ptprs, Pum2, Rgma, Rtca, Rtn4, Rtn4r, Rtn4rl1,
Scarf1, Tnr, Trpv1, Xylt1
